pentose phosphate pathway - non-oxidative phase
Homo sapiens, Rat Genome Database Pathway Ontology annotations

The non-oxidative (circular) phase of the pentose phosphate pathway involves conversion of ribulose-5-phosphate to ribose-5-phosphate, important in the synthesis of nucleotides and nucleic acids, or of 3 or 6 carbon sugars.

Identifier: PW:0000574
Parent terms: part of pentose phosphate pathway
Evidence codes: ISO sequence orthology; TAS traceable author statement

Genes annotated directly (4):
- TKT (transketolase): TAS PMID:9924800; ISO PMID:12721358; ISO PMID:16116031
- TALDO1 (transaldolase 1): ISO PMID:12721358; ISO PMID:8477719
- RPE (ribulose-5-phosphate-3-epimerase): ISO PMID:12721358
- RPIA (ribose 5-phosphate isomerase A): ISO PMID:12721358
